TC-E 5002
Homo sapiens, Probes & Drugs

Targets (5):
- KDM7A (lysine demethylase 7A): biochemical pActivity 6.7
- KDM2A (lysine demethylase 2A): biochemical pActivity 5.17
- KDM5A (lysine demethylase 5A): biochemical pActivity 4.26; cellular pActivity 4.26
- KDM4C (lysine demethylase 4C): biochemical pActivity 4.08
- PHF8 (PHD finger protein 8): biochemical pActivity 5.92
